Organism: Homo sapiens
Source: miEAA, NPInter mature

microRNAs (1):
hsa-miR-106a-3p

microRNA set: AC074389.9
